# Unclear genes

Organism: Caenorhabditis elegans
Source: GenAge model organisms

Genes (13):
- atg-18 (Autophagy-related protein 18): manipulation: lifespan decrease up to 20%
- atg-7 (Ubiquitin-like modifier-activating enzyme ATG7): manipulation: lifespan increase
- eak-7 (MTOR-associated protein MEAK7): manipulation: lifespan increase up to 30%
- eef-2 (Elongation factor 2): manipulation: lifespan increase and decrease
- frh-1 (Frataxin, mitochondrial): manipulation: lifespan increase and decrease
- hif-1 (Hypoxia-inducible factor 1;PAS domain-containing protein): manipulation: lifespan increase up to 34%
- inf-1 (Eukaryotic initiation factor 4A): manipulation: lifespan increase and decrease
- lbp-6 (Fatty acid-binding protein homolog 6): manipulation: lifespan increase and decrease
- lin-2 (Protein lin-2): manipulation: lifespan increase
- mcm-2 (DNA replication licensing factor MCM2): manipulation: lifespan increase and decrease
- rbr-2 (Lysine-specific demethylase rbr-2): manipulation: lifespan increase and decrease
- sod-2 (Superoxide dismutase): manipulation: lifespan increase up to 44%
- unc-51 (Serine/threonine-protein kinase unc-51): manipulation: lifespan increase and decrease
